Organism: Homo sapiens
Source: Harmonizome dataset DISEASES Text-mining Gene-Disease Association Evidence Scores 2025
Set type: disease
Association: gene-disease associations from automated text-mining of biomedical literature
Measurement: association by text-mining

Genes (147):
ABCG5, ABCG8, NPC1L1, LDLRAP1, APOB, PCSK9, LDLR, ABCG4, ABCA1, ABCG1, HMGCR, ABCB11, ABCB4, CYP7A1, APOA1, APOE, APOA5, MTTP, CYP27A1, XPR1, APOC2, STAP1, ANGPTL3, CETP, LMF1,
LCAT, ABCC2, SREBF2, SOAT2, GPIHBP1, LIPA, ATP8B1, SCARB1, ABCG2, ZFYVE19, LIPC, LPL, MYLIP, NR1H4, ABCA12, LIPG, SLFN14, APOC3, ABCB6, PNPLA5, NBEAL2, FLNA, ABCA5, SLC51A, NR5A2,
ABCA4, TAP1, TAP2, ABCA8, ABCB1, ABCA6, ABCC11, SAR1B, CFTR, GP1BA, ABCA3, ANKRD26, LPA, ABCC6, ABCC1, CELSR2, NPC1, HMGCS1, PLTP, SREBF1, SORT1, GNE, ABCB5, TRIB1, DIAPH1,
ABCC4, ACTN1, SLC10A2, MYH9, APOA2, GP1BB, HMGCS2, IKZF5, ABCA2, TUBB1, TTC39B, FABP6, GPD1, MRPS7, TUBB, CYP8B1, PTRHD1, DYNC2LI1, PPARA, ABCC10, ABCA7, CANX, ABCC9, GFI1B, ABCA13,
NPC2, ABCA10, EFR3B, FGF19, PSRC1, APOC1, SGTB, ACAT2, ABCC12, SLC51B, HNF4A, INTS10, ABCA9, SLCO1B1, ZDBF2, THPO, ABCC3, SLC10A1, CDAN1, ABCC8, DHCR7, CD36, CYP46A1, CYP39A1, GP9,
ITGA2B, NR0B2, HOXA11, APOA4, ABCD4, ALAS2, GPT, DNAJC27, VAX2, MPL, LIPI, NPB, CENPO, USF1, EPB42, LPXN, ABCC5, LRRTM1, DHCR24, RHBDD1, SPTB, GALNT2

Gene list: Sitosterolemia
